Organism: Xenopus laevis
Source: Xenbase phenotype annotations

Genes whose perturbation gives this phenotype (2):
- sfrp5.L (secreted frizzled-related protein 5 L homeolog): mRNA injection PMID:18981481
- sfrp5.S (secreted frizzled-related protein 5 S homeolog): mRNA injection PMID:18981481

Phenotype: decreased size of the hindgut
An abnormal reduction in the size of the hindgut.
Identifier: XPO:0128445
Synonyms: abnormally small hindgut
